# cellular response to ionizing radiation

Organism: Xenopus laevis
Source: Gene Ontology annotations
Aspect: biological process
Evidence codes: IEA electronic annotation

Any process that results in a change in state or activity of a cell (in terms of movement, secretion, enzyme production, gene expression, etc.) as a result of a ionizing radiation stimulus. Ionizing radiation is radiation with sufficient energy to remove electrons from atoms and may arise from spontaneous decay of unstable isotopes, resulting in alpha and beta particles and gamma rays. Ionizing radiation also includes X-rays.

Genes annotated directly (1):
- rhno1.S (RAD9-HUS1-RAD1 interacting nuclear orphan 1 S homeolog): acts upstream of or within, IEA

Identifier: GO:0071479
Synonyms: cellular response to ionising radiation; cellular response to ionizing radiation stimulus
Parent terms: is a response to ionizing radiation; is a cellular response to radiation
